Set: RCM1
Species: Homo sapiens
Database: Harmonizome dataset DepMap CRISPR Gene Dependency
Description: Rectal Adenocarcinoma cell line (Cancer Dependency Map)
Link: https://depmap.org/portal/cell_line/ACH-000565
Set type: cell line
Association: gene-cell line associations by sensitivity of cell line to gene knockdown
Measurement: relative cell proliferation

Genes (1325):
UBXN2A, SLC27A6, AK9, GABRA2, CASP5, AKR1C3, C14orf39, TMTC3, ANGPTL3, NDP, ZNF610, ZNF267, ARL13A, GYPA, SLC17A1, CDKL4, CCNB3, CCDC102B, PPP1R13B, GLUD2, OTULINL, RNF128, CXXC5, KLF12, PABIR3,
KCTD3, MPP7, ART4, UBAC2, SCN7A, NCF2, AGBL1, HPGDS, ZNF157, HNF4A, ACADL, PCP4, ZNF354A, ZNF461, PCDH15, ZNF107, L2HGDH, GOLT1A, ACTR3B, AKAP19, HMGN3, TOM1L2, RGS1, MS4A14, KLK3,
RBM43, IMPA1, RAB28, DGAT2, DEPDC4, TAS2R20, LYZL4, LUM, EMCN, TAF7L, KLRB1, PNLIPRP1, FAM177B, NPY1R, KATNBL1, JAKMIP2, ZNF25, CRISP2, BRDT, TGDS, ABCA12, MLC1, DNTT, DNAJC16, PRSS22,
ADIPOQ, HLA-DPA1, ABCA6, SNX2, C6orf58, ATP8A1, QTMAN, ANKIB1, ACAD11, HERC5, SPMIP10, TAAR5, PTGDR2, MAN1C1, GLT8D2, FBN1, RANBP3L, ARL5A, ACOD1, ZNF76, DESI2, ZNF83, MAP2K5, LDAF1, MS4A5,
CBLL2, AGA, RNF24, ELOVL7, KLHL31, PALS2, C18orf32, TMEM129, MFAP5, GPR39, KLK13, ACY1, KLK11, C1GALT1C1, DEUP1, IFT27, CD200R1L, OSTF1, SCEL, PSG6, FAM241A, CYP4Z1, CHAC2, LINGO1, UBD,
ANKRD30B, ZNF569, CCR8, CNKSR3, KDELR3, CLRN3, SMOC1, GCC2, ZNF345, ZNF358, VWA5A, MIOX, MNS1, GARNL3, ENPP6, CCL23, CAPS2, PCLO, IL17RB, AFP, DAAM2, SUGCT, PXMP2, KIFAP3, LRRK1,
POLR3G, OGFOD2, PMS1, MAP3K2, ADAM17, USP51, PSEN2, PSD, PRSS54, HOXB2, MXD4, ANP32B, GXYLT1, ZNF211, LETMD1, ASTE1, EIF1B, CISD2, PDE11A, KLRF2, MID1, IFT43, SNORC, TRAF3IP2, RLN1,
PLEKHS1, RTCA, RHBDD1, GLT6D1, HCAR2, DNASE1L3, UBE3C, CNTN3, HEXB, TAS2R30, KCNT2, VAV2, TLCD4, ZSCAN4, UBXN2B, CTAG2, CABLES2, C4orf36, DAO, CHSY3, IL3, USP45, FMO4, DRD2, THSD1,
CALHM2, TCTN1, C1GALT1, GPR142, DAPP1, CXCL10, ZNF573, ZSWIM3, ANO7, SV2B, GTSF1L, SHANK1, LEMD1, PFKM, KCNH7, PYHIN1, PDLIM3, JMY, RELL2, CKB, RAVER2, ZC3H11D, PADI4, IFNA16, PAIP2,
FAM220A, CASD1, KCNMB2, HMG20A, NCK1, CRNN, FYN, GAP43, UGT1A1, HCN4, SOCS2, NME5, ZNF664, TPD52, DHRS7C, GPR107, CT55, LRRC63, NCAM2, GRAP2, NKG7, POLB, GABRG3, MMRN1, PDK4,
ENOSF1, SAR1B, SERPINA10, ODAPH, PRSS58, IPO8, PIGA, GPAT4, RBPJL, OPN1SW, TMPRSS13, TTC12, NOL4, HBZ, FADS1, ACCS, MAP1LC3B2, ARL14EPL, DDX19B, KIF3C, GCNT4, C4BPB, A2M, KPNA3, RSPO1,
GPR55, NRG2, GLRB, VASN, ACOT9, ZNF740, CFAP96, VIT, COLEC11, BORCS5, PDHB, NUDT14, CERS1, ZNF624, TFF2, ZNF250, CLEC4C, APCDD1L, ATP2B2, HTR3C, SULF1, GAS2L1, CD40LG, PCDHB14, SERP1,
DNAAF9, ZNF850, AMN, MMUT, CNN1, IFT56, TRAF7, PIBF1, NEDD4L, LRRC47, VIPR1, ANPEP, GPR180, PTPRE, ATP10D, PPP4R1, TRPC4AP, HECTD2, C17orf78, ELAVL3, LRG1, CYP4F22, TIMP2, TMOD1, SMCO1,
SIGLEC8, GP1BA, CXCR4, EEF2K, CLCN3, ARHGAP28, RETREG1, TRIM41, FAM216A, SST, ZNF26, NEK3, SHH, C3, PRPSAP2, ZNF362, ZNF140, GREM2, UTP14C, PAG1, SMARCA1, TCIM, HNF1A, RBM6, RNASEL,
MRO, APOBEC4, OSBPL1A, GC, SCRT2, CCDC125, XK, SPOCK1, SCML1, CASP9, ZNF783, SPIDR, SYAP1, OAS2, GCSAML, GALNT1, SLC4A9, KRTAP5-5, MTMR14, DOK7, IL17A, SLC25A53, ARMC3, PREPL, GPT2,
BKGD, CDRT15, TPBGL, RBMS2, PRAMEF12, GLRX, TAX1BP1, TMEM255B, SIRPD, MEGF8, STAM2, OTOL1, UBE2Q2, CDH12, PGAM5, DEK, ESRP1, TATDN1, ZNF790, ZNF235, CXorf58, TRIM59, AK3, LIPM, CYP2E1,
OBI1, ZNF69, RSPO2, LRRC1, ZCCHC18, PNLIP, CEP104, EBAG9, SORD, FAM133A, PTRH2, LIN28B, C1orf105, TEX44, LEFTY2, UPRT, TET3, TNFAIP1, STK3, TAF9, BCO2, TP53BP2, GLUL, PDCL2, ENOX2,
ILDR2, H4C13, SLC35G2, MUC22, LNP1, LILRB5, FERMT1, ORM1, HBEGF, RAB24, FPR3, PATE3, G3BP2, REXO5, PKIG, ZBTB25, ADGRE1, DAOA, TMEM278, SLITRK4, HS3ST5, PRICKLE1, ERICH3, AZIN1, ATP11B,
CDX2, ESYT3, C1orf146, PSG8, ACADM, RAB5IF, SAXO2, ASB11, GNGT2, PDLIM5, IFNA8, ARHGAP33, CHI3L1, TEX2, UTS2, FOXN3, PRXL2C, P2RY2, PRSS37, TLX1, SLC1A1, MTFR2, ST3GAL6, ZNF317, IPMK,
CFHR2, RHOT1, TOB2, EEIG2, ACOT4, FABP6, CLK4, RBM5, TMEM39A, EXOG, ABLIM3, ZNF839, AZI2, DNAJB14, LYRM2, DIABLO, KRTAP8-1, SWT1, PCDHGB7, RIPOR3, SFR1, DKK4, PAN2, KLK7, DMBT1,
TASOR2, QDPR, MBL2, KPNA4, GPR27, HOXA2, CFAP97, GABRR1, RFX4, AGMO, BTRC, KDF1, GPX3, NEURL4, SERPING1, UGT1A7, SLC11A2, SPECC1, PPP2R1B, TMEM202, RAB2A, TMEM219, IDNK, NUFIP2, NCOR2,
GAST, PLAGL2, TTLL2, CEBPB, MAPKAPK3, PROM2, SERTAD4, FBXO48, AGRP, AARSD1, PNLDC1, ITPRID2, ZC3H15, FGD6, IL1A, PSCA, TTC39B, NAT9, ZNF813, SCN3B, CNBD1, MAP9, MCMDC2, TDRD1, B3GNT9,
SLF1, S100A3, PRDM5, FOXF2, SGSH, CLEC12B, PAX3, PHEX, ZNF704, CETN2, ART3, MAP7D3, TECTA, SFTPA2, SPRR4, EYS, DCUN1D2, COL27A1, RABL3, CELF6, GSTK1, KPLCE, DYM, OASL, FCGR2A,
RASSF3, PEX11A, PIGB, MGARP, SS18L1, IL17B, TCF7L2, LRRN3, SPEM1, FBXO39, PCMTD2, DGUOK, CRYAB, CA6, ALDH4A1, NMRK2, GSAP, RNF170, CMTM1, LCA5L, ZNF519, ALPL, RNF111, PCMTD1, HCAR3,
KANSL1L, ACTL9, RAD23A, HUNK, FOXL2, SKAP2, CSRP2, EIF4A2, TMEM208, GPR18, SLC51B, RIPPLY2, ZSCAN2, SSBP4, RNFT2, LRGUK, KHDC4, ANKRD30A, CPNE1, PDE1A, KAT2B, SFTPA1, CERCAM, ATAD1, SLC75A1,
GRK6, NHERF4, SAMHD1, SORT1, NXPE3, KCNK16, GOT1, CCDC97, HAGHL, SUB1, TPPP, ANKHD1, GOLM2, CHFR, DEFB129, GGA3, MYL2, HOMER1, RAF1, PCNX1, TSPAN31, TEX264, HEMGN, ASCL5, N4BP2,
TLR6, HACD1, FAM114A2, TAFA2, RAB40B, ECM2, TMEM42, PSKH1, TMEM14A, SSH1, BLOC1S4, NPR1, APOBEC3D, CCL8, ALAS1, MORC4, SEC11A, GPR65, HOXD12, MTNR1A, DMWD, GPSM3, ZNF99, LY6D, NOX1,
RNF208, PNLIPRP3, ATP6V0E2, TATDN3, PCDHA8, QTGAL, LACRT, IRF6, KDM5C, C1QTNF8, PRDX3, PCDHGA7, RWDD1, ESRRA, PNRC1, NME1, USP6NL, GPR150, INO80D, SHISA4, BANF2, IRAG2, TMEM116, RHOH, LARP6,
ST3GAL4, GLIPR1L1, GPR146, PRR15L, DIO2, NAP1L1, CFI, KIF16B, KIAA1217, CCT6B, CCR9, ANP32D, SLTM, ZNF268, SLC39A5, FAM131B, ZNF791, FGG, CD46, ZNF891, LIPT1, DLG2, IFIT1, UBL4A, KDM6A,
SSUH2, TLR8, CCL18, DPPA4, DEFB125, DNAJB4, CMTM4, CCDC138, TNFRSF18, PPP2CB, ST8SIA1, KRTAP9-6, AGXT, DNAH3, IFIT5, SLC25A52, SELENOM, CYP2S1, DDO, DDX50, LRRC24, RGS13, PDHX, SIGLEC7, TMOD4,
EYA4, ACAP2, IL40, TMEM207, IRX4, USP32, MCTP2, HNRNPA3, LAMP2, ENDOU, CHRNA4, SAMD11, RBP5, RHO, NME9, ANGPT2, TRAT1, TIAL1, ADCY2, ATP6V0A1, SLC25A14, TRPC1, DSTN, HDDC3, LGR4,
ANO3, CFAP53, EXTL2, STRC, PABIR2, LARP1B, MIA2, UGT2B7, MLYCD, CFAP61, H2BC14, C2orf69, H3C6, ZNF200, KIF5B, CHRNA1, NCOA6, LIPA, ATP6V1E2, RIIAD1, FDX1, PKIB, TRPM5, CSTF2, OTOA,
EFEMP1, TFF3, ZNF136, IFT20, HDIP1, LOXL2, KLHL8, TRAM1, ANKFY1, SHCBP1, GPR139, ZNF730, ECT2L, STAMBPL1, HIGD1A, ZNF490, CREB3L3, ZDHHC21, SEMA7A, FAIM, AICDA, CERT1, NDUFS6, RNF214, SCRT1,
ZNF707, CRAMP1, CPXM1, MAPK7, TYMP, TAB3, RXYLT1, GSTCD, KLF3, EIF4E3, DOCK4, EEPD1, ZDHHC4, TIFA, NUDCD1, ACTMAP, DAAM1, RBM24, EEA1, NGEF, PRMT2IP, AUTS2, SLC7A14, ZNF436, DAG1,
GBX2, SERP2, IDI1, NCR2, GAL3ST2, TMEM70, TMEM9B, IKBIP, CACUL1, FAM229B, AP4M1, CISD3, PRDM7, ST6GALNAC1, RWDD3, TIGD7, ZBTB40, SACK1D, CMC4, XCR1, PAIP2B, TGFBR3L, SYT10, MMP20, GNRH1,
TAPBPL, PCSK5, FBP2, CIMIP5, CLIC2, SYNE2, AP5S1, NDRG2, B3GNT6, TTC23, IDS, EXOC7, PTF1A, COMMD6, WASF2, GAB4, RBIS, KRTAP20-1, RFX8, PIERCE1, RXRB, ADAD1, FAM107B, TXLNG, ATP13A5,
CREB3L1, ATP6V1G2, ABRA, LTBP3, SSR4, GLIS2, ZFAND3, FBXO4, ANKRD42, LRP1B, LGALS13, SMIM1, SYT16, VSIG10, APOBEC3C, SHC1, FAM170A, AIFM3, C10orf120, USH1G, TPD52L1, NT5C1B, PLIN5, NEDD4, ANKK1,
CYTIP, SCN10A, CPN1, DRG2, DNAJB8, WSCD2, ELANE, FABP3, TPRA1, ZNF700, C10orf88, MAGEE1, TMEM229A, NPL, UNC13C, SHB, ZFAND1, DUSP18, AGER, TBC1D8B, HCLS1, EHD1, TRIM10, PIAS2, MUC4,
RIPOR2, F9, AEBP1, SPSB3, ALX4, RENBP, HSD11B1L, COA4, POFUT2, STMND1, ABCD1, TEX46, RAPGEFL1, MTAP, ISG20, ZFAND4, ALDH6A1, ADH6, ARNT, ARL4C, NXF3, LRRC23, NDUFA3, IL18, CTBP2,
AMMECR1, LCE4A, MMAA, GHRHR, RAPSN, MFAP3L, C3orf52, RCCD1, PIWIL4, RPA4, CYP21A2, ATRNL1, PTN, ZNF229, TEDDM1, ZNF189, GPX5, PCSK7, SMCO4, FADD, MRGPRX1, FAM234B, TMPRSS5, HS1BP3, SHOC2,
RNF224, TRIR, BOLA3, KLF14, ESR2, AK7, RIC8A, MTMR2, EXO5, FAM76A, CAVIN2, SMTN, POLM, EYA3, THAP10, RNF148, KLHL40, DCLK2, SH3BP2, SREK1, ZNF844, ACTL10, AKR1C4, PHF23, MEF2A,
SNTG2, MYH8, ARL6IP6, HGSNAT, KRTAP25-1, FRMD1, PRRG1, SLC68A1, ZNF623, HOXB5, ZSWIM5, TRIM54, COL17A1, IL7, C8G, PPDPF, CCNI2, SPSB4, PTGFRN, APOL3, TNFRSF11A, RTP4, PSAP, TMPRSS11F, PRKN,
ACRV1, REPS2, TNFRSF1A, GNPDA1, SLC60A1, ARAP3, KCNA4, UMOD, SLC33A2, ZNF7, CDK8, MUC20, CNOT4, PUS10, NIPSNAP2, GLIPR1L2, HACD4, JAG2, AMY2A, ARFGAP3, BMAL1, NDUFA9, LEAP2, PRKAB1, MTRF1,
TRIM77, DMP1, ZNF285, SRC, SV2A, ZNF562, NKD2, HOXA10, SLC71A1, MSLN, NAB1, ARHGEF16, ZNF552, ZNF449, PDZD7, PAQR4, PALM, TP73, CYP2C18, RNASE3, VWA8, ATCAY, BTBD16, CPZ, MYMK,
SECTM1, USH2A, VGLL1, PIN1, SCAF4, LEMD2, CCDC152, RPS6KA2, C5orf52, KLHDC8B, FAM168B, WNT16, HPRT1, MAGEB17, RBBP8NL, FRMD5, ZNF563, ARMC10, ZNF625, FOXD2, ADSS1, ANTXR1, HOGA1, COPRS, PGAP6,
PADI3, FAM184B, PTCHD4, ACADS, SWAP70, ACBD7, MTMR7, FAAH, CMC1, MEF2D, APC2, THBS4, PPP4R4, NEFM, AMPD1, N4BP2L2, SLC45A4, EGFR, IL36G, SVOPL, HLA-G, NLGN2, TTC23L, FASN, CDRT15L2,
ABI1, PHF10, QSOX1, ASH2L, IDH3B, SLC9A8, C11orf52, CHKA, MCEMP1, TFE3, NEU1, PRMT7, AZIN2, NSG1, LPGAT1, TPGS2, COMMD9, TBC1D26, TMEM65, MICB, ANKS3, NFE2, CAMP, C6orf163, DNAAF19,
GPR63, SAFB2, HOOK3, CABIN1, ZBTB7A, KLHL10, LRFN3, PSME3IP1, STAU1, CHN2, ALLC, MORN4, HOATZ, NECTIN2, BLZF1, DLX4, PLCD4, KCNMB3, COL4A4, SLC38A7, LIMD1, SPOP, BEND6, CATSPER2, AADAT,
ALKBH5, XYLB, ZNF398, NCKIPSD, EXOC3L2, VDAC3, IL10RA, ACTN4, FURIN, SPAG9, APH1A, MYO9A, LONRF2, IRF7, ZNF416, AMIGO3, GCNA, PSG4, LAMB3, MPP2, FCHO2, AVEN, TUBB2A, NPHP4, SEC14L4,
NANOS1, SPATA33, ADAMTSL1, SIVA1, BMI1, RNF5, SMAD4, PDCD1, AKAP3, IL31RA, CS, GPR171, KRTAP6-2, ABCC8, PTGER1, AP1S3, NFATC1, KATNA1, WASF1, KEL, ZNF587B, BEX2, PILRB, TNNC2, ZNF597,
TMEM243, PCDH8, SERPINB12, ADCK2, RHPN1, ABLIM1, RNF166, ROBO3, RIBC1, UCKL1, PDE10A, CASZ1, EXOC2, B3GAT3, ZNF615, KCNE5, FAM151B, SLC47A2, C11orf58, NUP37, SLC66A3, AQP12B, FAM13C, TBL1X, NSFL1C,
SFTPB, DIO3, KCNRG, TMC4, ISYNA1, CCL24, CRAT, GIMAP1, GUCY2D, APAF1, C20orf173, ZNF775, DCXR, HS3ST6, SLC26A5, EME1, ZBBX, TBX1, SLITRK2, MYL1, FMNL3, BMP1, LINS1, ATP1A2, CXCR6,
ORC2, ZBTB18, ASB2, GLB1L3, XPNPEP2, TOB1, ARF6, FIZ1, CACFD1, TIMP1, ATP11A, FGD3, C22orf23, IFI35, STK4, PTPRZ1, TMEM120B, SLC38A8, ZNF737, IRS2, THUMPD2, ATP5MGL, HNRNPR, NAPSA, ZNF654
